# presumptive rhombomere 3

Organism: Danio rerio
Source: Alliance of Genome Resources curated wild-type expression
Aspect: zebrafish anatomy

Embryonic structure, part of the neural keel, that gives rise to rhombomere 3.

Genes expressed here (39):
- ackr3b (atypical chemokine receptor 3b): (Segmentation:5-9 somites, RNA in situ) PMID:23382464
- cyp26b1 (cytochrome P450 family 26 subfamily B member 1): (Segmentation:5-9 somites, RNA in situ) PMID:19152797; (Segmentation:1-4 somites, RNA in situ) PMID:17164423; 1 more
- cyp26c1 (cytochrome P450 family 26 subfamily C member 1): (Gastrula:Bud, RNA in situ) PMID:19152797; (Segmentation:1-4 somites, RNA in situ) PMID:17164423; 2 more
- ebf2 (EBF transcription factor 2): (Gastrula:Bud, RNA in situ) PMID:9784615
- egr2a (early growth response 2a): (Segmentation:1-4 somites, RNA in situ) PMID:12175499; (Segmentation:5-9 somites, RNA in situ) PMID:12175499
- egr2b (early growth response 2b): (Gastrula:Bud, RNA in situ) PMID:40228713; (Gastrula:Bud, RNA in situ) PMID:21177344; 120 more
- epha4a (eph receptor A4a): (Segmentation:1-4 somites, RNA in situ) PMID:8575301
- epha7 (eph receptor A7): (Segmentation:5-9 somites, RNA in situ) PMID:8806819
- fgfr1a (fibroblast growth factor receptor 1a): (Segmentation:5-9 somites, RNA in situ) PMID:19007769
- gbx1 (gastrulation brain homeobox 1): (Gastrula:Bud, RNA in situ) PMID:19014486
- gsx1 (GS homeobox 1): (Segmentation:5-9 somites, RNA in situ) PMID:15533825
- her8a (hairy-related 8a): (Segmentation:5-9 somites, RNA in situ) PMID:21586122
- hes1 (hes family bHLH transcription factor 1): (Gastrula:Bud, RNA in situ) PMID:40452564; (Gastrula:Bud, RNA in situ) PMID:40228713; 2 more
- hes3 (hes family bHLH transcription factor 3): (Gastrula:Bud, RNA in situ) PMID:40452564
- hoxa2b (homeobox A2b): (Segmentation:5-9 somites, RNA in situ) PMID:9425135; (Segmentation:5-9 somites, RNA in situ) PMID:19152797; 2 more
- hoxb2a (homeobox B2a): (Segmentation:1-4 somites, RNA in situ) PMID:9425135
- irx3a (iroquois homeobox 3a): (Segmentation:1-4 somites, RNA in situ) PMID:16217788
- irx3b (iroquois homeobox 3b): (Segmentation:5-9 somites, RNA in situ) PMID:16217788
- irx7 (iroquois homeobox 7): (Segmentation:5-9 somites, RNA in situ) PMID:15175248; (Segmentation:1-4 somites, RNA in situ) PMID:15175248
- klhl25 (kelch like family member 25): (Segmentation:5-9 somites, RNA in situ) PMID:23843192
- meis1b (Meis homeobox 1 b): (Segmentation:1-4 somites, RNA in situ) PMID:11684652; (Segmentation:5-9 somites, RNA in situ) PMID:11684652
- meis2a (Meis homeobox 2a): (Segmentation:5-9 somites, RNA in situ) PMID:11684652
- myo15aa (myosin XVAa): (Segmentation:5-9 somites, RNA in situ) PMID:18078791
- neurog1 (neurogenin 1): (Gastrula:Bud, RNA in situ) PMID:31520602
- notum1a (notum, palmitoleoyl-protein carboxylesterase a): (Segmentation:5-9 somites, RNA in situ) PMID:22669824
- nr2f2 (nuclear receptor subfamily 2, group F, member 2): (Segmentation:5-9 somites, RNA in situ) PMID:22836912
- nr2f5 (nuclear receptor subfamily 2, group F, member 5): (Segmentation:1-4 somites, RNA in situ) PMID:22836912; (Segmentation:5-9 somites, RNA in situ) PMID:22836912
- pou3f1 (POU class 3 homeobox 1): (Segmentation:5-9 somites, RNA in situ) PMID:8674416
- sema3d (sema domain, immunoglobulin domain (Ig), short basic domain, secreted, (semaphorin) 3D): (Segmentation:5-9 somites, RNA in situ) PMID:9915572; (Segmentation:5-9 somites, RNA in situ) PMID:16860789
- slc16a2 (solute carrier family 16 member 2): (Segmentation:5-9 somites, RNA in situ) PMID:24877564
- sox11a (SRY-box transcription factor 11a): (Segmentation:1-4 somites, RNA in situ) PMID:10741422
- sox11b (SRY-box transcription factor 11b): (Segmentation:1-4 somites, RNA in situ) PMID:10741422
- sox2 (SRY-box transcription factor 2): (Gastrula:Bud, RNA in situ) PMID:19544579; (Gastrula:Bud, RNA in situ) PMID:31520602; 1 more
- sox3 (SRY-box transcription factor 3): (Segmentation:5-9 somites, RNA in situ) PMID:21586122
- spry1 (sprouty homolog 1, antagonist of FGF signaling (Drosophila)): (Segmentation:1-4 somites, RNA in situ) PMID:21177344
- spry2 (sprouty RTK signaling antagonist 2): (Segmentation:1-4 somites, RNA in situ) PMID:21177344
- spry4 (sprouty homolog 4 (Drosophila)): (Segmentation:1-4 somites, RNA in situ) PMID:29496480; (Segmentation:1-4 somites, RNA in situ) PMID:21177344; 1 more
- uncx4.1 (Unc4.1 homeobox (C. elegans)): (Gastrula:Bud, RNA in situ) PMID:31193955
- znf703 (zinc finger protein 703): (Segmentation:1-4 somites, RNA in situ) PMID:25516974

Identifier: ZFA:0001213
Parent terms: is a anatomical entity; is a embryonic structure; part of hindbrain neural keel
